peptidyl-proline 3-dioxygenase activity (GO:0031544)
Mus musculus, miEAA, GO Annotations indirect mature

microRNAs (9):
- mmu-miR-10a-5p
- mmu-miR-10b-5p
- mmu-miR-17-5p
- mmu-miR-200b-3p
- mmu-miR-200c-3p
- mmu-miR-339-5p
- mmu-miR-374c-5p
- mmu-miR-429-3p
- mmu-miR-7b-5p
